Organism: Mus musculus
Source: Alliance of Genome Resources curated wild-type expression
Aspect: anatomical structure

Genes expressed here (26):
- Casp3 (caspase 3): (TS15, immunohistochemistry) PMID:24650709; (TS15, immunohistochemistry) PMID:31232685
- Crabp1 (cellular retinoic acid binding protein I): (TS16, immunohistochemistry) PMID:8392461; (TS13, immunohistochemistry) PMID:1351399; 3 more
- Cxcl12 (C-X-C motif chemokine ligand 12): (TS17, RNA in situ) PMID:32319178; (TS18, RNA in situ) PMID:32319178
- Dlx2 (distal-less homeobox 2): (TS13, RNA in situ) PMID:9111364; (TS14, RNA in situ) PMID:24650709; 1 more
- Dlx3 (distal-less homeobox 3): (TS14, RNA in situ) PMID:24650709
- Dlx5 (distal-less homeobox 5): (TS14, RNA in situ) PMID:24650709; (TS13, RNA in situ) PMID:9763476; 1 more
- Dusp6 (dual specificity phosphatase 6): (TS17, RNA in situ) PMID:18058922
- Erbb3 (erb-b2 receptor tyrosine kinase 3): (TS15, RNA in situ) PMID:25038043
- Foxo1 (forkhead box O1): (TS13, knock-in reporter) PMID:21397048; (TS12, knock-in reporter) PMID:21397048
- Grk2 (G protein-coupled receptor kinase 2): (TS12, RNA in situ) PMID:11044616
- Hand1 (heart and neural crest derivatives expressed 1): (TS16, RNA in situ) PMID:9671575
- Inka1 (inka box actin regulator 1): (TS17, RNA in situ) PMID:26746790; (TS15, RNA in situ) PMID:26746790
- Mdm2 (MDM2 proto-oncogene): (TS13, RNA in situ) PMID:11335127; (TS14, RNA in situ) PMID:11335127
- Nrp2 (neuropilin 2): (TS14, RNA in situ) PMID:17443771; (TS17, RNA in situ) PMID:32984348; 1 more
- Pax3 (paired box 3): (TS17, RNA in situ) PMID:2022185
- Sall1 (spalt like transcription factor 1): (TS12, RNA in situ) PMID:11231076
- Sall3 (spalt like transcription factor 3): (TS12, RNA in situ) PMID:11231076
- Sf3b4 (splicing factor 3b, subunit 4): (TS17, RNA in situ) PMID:31900962
- Snai1 (snail family zinc finger 1): (TS13, RNA in situ) PMID:10654602
- Sox10 (SRY (sex determining region Y)-box 10): (TS13, RNA in situ) PMID:12086465; (TS15, RNA in situ) PMID:18246078; 3 more
- Sox9 (SRY (sex determining region Y)-box 9): (TS18, RNA in situ) PMID:32319178; (TS17, RNA in situ) PMID:32319178
- Tes (testin LIM domain protein): (TS13, knock-in reporter) PMID:17937400; (TS15, knock-in reporter) PMID:17937400; 1 more
- Tfap2a (transcription factor AP-2, alpha): (TS13, RNA in situ) PMID:11784076; (TS15, RNA in situ) PMID:26746790; 7 more
- Traf4 (TNF receptor associated factor 4): (TS17, RNA in situ) PMID:9507120
- Twist1 (twist basic helix-loop-helix transcription factor 1): (TS13, RNA in situ) PMID:12522767; (TS16, RNA in situ) PMID:32984348
- Wnt5a (WNT family member 5A): (TS17, RNA in situ) PMID:2279700; (TS15, RNA in situ) PMID:2279700

Further genes annotated to more specific terms (21):
- Snai2 (snail family zinc finger 2)
- Msx2 (msh homeobox 2)
- Hoxa3 (homeobox A3)
- Bmp4 (bone morphogenetic protein 4)
- Slc19a1 (solute carrier family 19 (folate transporter), member 1)
- Msx1 (msh homeobox 1)
- Maf (MAF bZIP transcription factor)
- Lhx6 (LIM homeobox protein 6)
- Cdh6 (cadherin 6)
- Tfap2c (transcription factor AP-2, gamma)
- Pbx1 (pre B cell leukemia homeobox 1)
- Nkx3-2 (NK3 homeobox 2)
- Myh6 (myosin, heavy polypeptide 6, cardiac muscle, alpha)
- Lhx8 (LIM homeobox protein 8)
- Kctd11 (potassium channel tetramerisation domain containing 11)
- Ptch1 (patched 1)
- Yap1 (yes-associated protein 1)
- Foxd1 (forkhead box D1)
- Gsc (goosecoid homeobox)
- Plagl1 (pleiomorphic adenoma gene-like 1)
- Daam1 (dishevelled associated activator of morphogenesis 1)

Structure: 1st branchial arch mesenchyme derived from neural crest
Identifier: EMAPA:16129
Parent terms: is a branchial arch mesenchyme derived from neural crest; part of 1st branchial arch mesenchyme
Child terms with annotated genes: 1st branchial arch mandibular component mesenchyme derived from neural crest (23); 1st branchial arch maxillary component mesenchyme derived from neural crest (12)
